# LINC00474

Organism: Homo sapiens
Source: Enrichr library lncHUB lncRNA Co-Expression
Set type: genes whose expression correlates most with the named gene across public RNA-seq samples
Resource: https://amp.pharm.mssm.edu/lnchub/

Genes (100):
AANAT, ACOT9, APOBEC3B, APOBEC3H, APOL1, APOL2, AREG, ARHGAP42, ATG101, BIRC2, BLOC1S2, C11orf91, C14orf119, CATSPER1, CCDC86, CCDC90B, CDA, CDC45, CDKN1A, CFAP300, CKAP2L, CLP1, COL7A1, DCUN1D5, DDB1,
DDB2, DEK, EIF3D, EME1, FAM236C, FAR1, FBXW10B, FN1, HSF2BP, IER5, IGFL2, IL1A, IMPDH1, JOSD1, KDELR3, KIF25, KLHDC7B, KRTAP6-3, KYNU, LAIR2, LIF, LTV1, LY6D, MAGEA3, MED19,
MICALL1, MMP20, MS4A13, MT1A, MT1B, MYRFL, NOL7, ODAPH, OPN1SW, OR4A15, OR5AK2, OR6Q1, OR8H2, P2RY2, P2RY6, P3H4, PACSIN3, PADI1, PARP12, PROSER2, PRPF19, PSORS1C2, PTGDR2, PTGS2, RNF8,
RRM2B, S100A16, S100A6, SF3B5, SLC16A3, SLC1A6, SLC20A1, TBP, TGM2, TLL2, TMEM109, TMEM123, TMEM132A, TMEM138, TMEM216, TMEM45A, TMPRSS9, TNFSF9, TOMM22, TRIAP1, TRIML1, VPS37C, YKT6, ZBP1, ZIM3
